D-glucose binding
Caenorhabditis elegans, Gene Ontology annotations

Binding to D-enantiomers of glucose.

Identifier: GO:0005536
Parent terms: is a monosaccharide binding
Aspect: molecular function
Evidence codes: IEA electronic annotation

Genes annotated directly (3):
- hxk-1 (Phosphotransferase): enables, IEA
- hxk-3 (Phosphotransferase): enables, IEA
- hxk-2 (Phosphotransferase): enables, IEA
